Disease: Hyperostosis Cranialis Interna
Species: Homo sapiens
Database: Rat Genome Database disease ontology annotations
Identifier: DOID:9005053
Parent terms: is a hyperostosis; is a osteosclerosis
Evidence codes: IAGP association of genotype and phenotype

Genes annotated directly (1):
- SLC39A14 (solute carrier family 39 member 14): IAGP from ClinVar; IAGP from OMIM; IAGP from ClinVar PMID:25741868
